# hsa-miR-1268

Organism: Homo sapiens
Source: Harmonizome dataset TargetScan Predicted Conserved microRNA Targets
Set type: microRNA
Association: target gene-microRNA associations predicted using conserved miRNA seed sequences
Measurement: association by computational motif search

microRNA 1268a. microRNAs (miRNAs) are short (20-24 nt) non-coding RNAs that are involved in post-transcriptional regulation of gene expression in multicellular organisms by affecting both the stability and translation of mRNAs. miRNAs are transcribed by RNA polymerase II as part of capped and polyadenylated primary transcripts (pri-miRNAs) that can be either protein-coding or non-coding. The primary transcript is cleaved by the Drosha ribonuclease III enzyme to produce an approximately 70-nt stem-loop precursor miRNA (pre-miRNA), which is further cleaved by the cytoplasmic Dicer ribonuclease to generate the mature miRNA and antisense miRNA star (miRNA*) products. The mature miRNA is incorporated into a RNA-induced silencing complex (RISC), which recognizes target mRNAs through imperfect base pairing with the miRNA and most commonly results in translational inhibition or destabilization of the target mRNA. The RefSeq represents the predicted microRNA stem-loop. [provided by RefSeq, Sep 2009] (NCBI Entrez Gene Database, 100302233)

Genes (19):
ZNF713, ALX4, CMIP, HES7, KIAA0930, AGAP2, RECQL5, SLC8A2, CAMK2G, STXBP1, SOX12, NXF1, BARX1, HPD, HCN2, FJX1, NECTIN1, HRH3, C8orf82

Link: http://www.targetscan.org/cgi-bin/targetscan/vert_70/targetscan.cgi?mirg=hsa-miR-1268
